Organism: Mus musculus
Source: Mouse Genome Informatics, Mammalian Phenotype annotations of single-gene genotypes

Genes whose perturbation gives this phenotype (12):
- Cpt2 (carnitine palmitoyltransferase 2): Cpt2<tm1b(KOMP)Wtsi>/Cpt2<tm1b(KOMP)Wtsi>
- Zmynd11 (zinc finger, MYND domain containing 11): Zmynd11<em1(IMPC)Wtsi>/Zmynd11<em1(IMPC)Wtsi>
- Atg16l1 (autophagy related 16 like 1): Atg16l1<tm1a(EUCOMM)Wtsi>/Atg16l1<tm1a(EUCOMM)Wtsi>
- B9d2 (B9 protein domain 2): B9d2<tm1a(EUCOMM)Wtsi>/B9d2<tm1a(EUCOMM)Wtsi>
- Tent5c (terminal nucleotidyltransferase 5C): Tent5c<tm1b(KOMP)Wtsi>/Tent5c<tm1b(KOMP)Wtsi>
- Drc1 (dynein regulatory complex subunit 1): Drc1<b2b1654Clo>/Drc1<b2b1654Clo>
- Col4a2 (collagen, type IV, alpha 2): Col4a2<em1(IMPC)Wtsi>/Col4a2<em1(IMPC)Wtsi>
- Pkd2 (polycystin 2, transient receptor potential cation channel): Pkd2<tm1Gwu>/Pkd2<tm1Gwu> PMID:18782757
- Sh3pxd2a (SH3 and PX domains 2A): Sh3pxd2a<tm1b(EUCOMM)Wtsi>/Sh3pxd2a<tm1b(EUCOMM)Wtsi>
- H13 (histocompatibility 13): H13<tm1b(KOMP)Wtsi>/H13<tm1b(KOMP)Wtsi>
- Foxm1 (forkhead box M1): Foxm1<tm1.1Rhc>/Foxm1<tm1.1Rhc> PMID:15531365
- Nprl3 (nitrogen permease regulator-like 3): Nprl3<tm1.1Drhi>/Nprl3<tm1.1Drhi> PMID:22538705

Further genes annotated to more specific terms (4):
- Capza2 (capping actin protein of muscle Z-line subunit alpha 2)
- Ssr2 (signal sequence receptor, beta)
- Tulp4 (TUB like protein 4)
- Zic2 (zinc finger protein of the cerebellum 2)

Phenotype: abnormal hepatic vein morphology
any structural anomaly of the veins that drain blood from the liver and terminate in three large openings to the inferior vena cava below the diaphragm and into smaller openings in more inferior positions
Identifier: MP:0010439
Parent terms: is a abnormal vein morphology
Child terms with annotated genes: abnormal hepatic vein connection (4)
